# single-stranded DNA 5'-3' DNA exonuclease activity

Organism: Arabidopsis thaliana
Source: Gene Ontology annotations
Aspect: molecular function
Evidence codes: IBA biological aspect of ancestor; IEA electronic annotation

Catalysis of the sequential cleavage of nucleotides (such as mononucleotides or dinucleotides) from a free 5' terminus of a single-stranded DNA molecule.

Genes annotated directly (1):
- AT5G60370 (exonuclease V-like protein): enables, IEA; IBA

Identifier: GO:0045145
Parent terms: is a single-stranded DNA exodeoxyribonuclease activity; is a 5'-3' DNA exonuclease activity
